microRNA set: acrosome matrix dispersal (GO:0002077)
Species: Mus musculus
Database: miEAA, GO Annotations indirect mature

microRNAs (3):
mmu-miR-381-3p, mmu-miR-539-3p, mmu-miR-669f-3p
